Organism: Homo sapiens
Source: Rat Genome Database disease ontology annotations
Evidence codes: IAGP association of genotype and phenotype

Genes annotated directly (1):
- CARS1 (cysteinyl-tRNA synthetase 1): IAGP from ClinVar; IAGP from OMIM; IAGP from ClinVar PMID:25741868

Disease: MICROCEPHALY, DEVELOPMENTAL DELAY, AND BRITTLE HAIR SYNDROME
A multisystem disorder with clinical variability. Affected individuals show cognitive and motor disabilities, as well as some degree of fine, brittle hair with microscopic shaft abnormalities. Other shared features include failure to thrive in early childhood and short stature.
Identifier: DOID:9006793
Synonyms: CARS1-RELATED CONDITION; MDBH
Parent terms: is a microcephaly; is a hair disease; is a Developmental Disabilities
